Set: Lymph node_CT1_Lymphatic Endothelial Cell-Trabeculae
Species: Homo sapiens
Database: Harmonizome dataset HuBMAP ASCT+B Annotations
Link: http://purl.obolibrary.org/obo/CL_0009109
Set type: cell type
Association: gene-cell type associations from curated genetic association studies
Measurement: association by various assays and literature curation

Genes (9):
ACKR4, CAV1, LYVE1, MARCO, MFAP4, NT5E, PECAM1, PTPRC, TNFRSF9
